Organism: Rattus norvegicus
Source: Rat Genome Database disease ontology annotations
Evidence codes: ISO sequence orthology

Genes annotated directly (1):
- Anxa11 (annexin A11): ISO from OMIM; ISO from ClinVar PMID:25741868

Disease: inclusion body myopathy and brain white matter abnormalities
An inclusion body myopathy with Paget disease of bone and frontotemporal dementia that is characterized by proximal limb girdle muscle weakness affecting the lower and upper limbs and resulting in gait difficulties and scapular winging and that has material basis in heterozygous mutation in the ANXA11 gene on chromosome 10q22.
Identifier: DOID:0081121
Synonyms: IBMWMA; MSP6; multisystem proteinopathy 6
Parent terms: is a autosomal dominant disease; is a inclusion body myopathy with Paget disease of bone and frontotemporal dementia; is a Leukoencephalopathies
